Set: abnormality of the voice
Species: Homo sapiens
Database: Harmonizome dataset HPO Gene-Disease Associations
Description: Any abnormality of the voice. (Human Phenotype Ontology, HP_0001608)
Link: http://compbio.charite.de/hpoweb/showterm?id=HP:0001608
Set type: phenotype
Association: gene-phenotype associations by mapping disease genes to disease phenotypes
Measurement: association by data aggregation

Genes (178):
ACAN, ACTA1, ADAMTSL2, AGA, AIP, ALPL, AMER1, ANOS1, ARVCF, ASAH1, B3GALNT2, BAG3, BAZ1B, BIN1, BLM, BRAF, CHAT, CHD7, CHRNA1, CHRNB1, CHRND, CHRNE, CLIP2, COLQ, COMT,
COQ9, CRLF1, CRYAB, CTNND2, CTNS, CYP27A1, DCTN1, DUSP6, ECM1, EDA, EIF4A3, ELN, ERCC4, EZH2, FAM111A, FBN1, FEZF1, FGF17, FGF8, FGFR1, FKRP, FKTN, FLII, FLNA, FLRT3,
FMR1, FTL, GALT, GHR, GMPPA, GMPPB, GNAI3, GNAL, GNPTAB, GP1BB, GPC3, GPC4, GTF2I, GTF2IRD1, HDAC8, HESX1, HIRA, HRAS, HS6ST1, HSPG2, HTT, IDS, IGHMBP2, IL17RD, KANSL1,
KISS1R, KRT17, LAMA3, LARGE1, LEMD3, LIFR, LIMK1, LMNA, LMNB1, MATR3, MECP2, MED12, MEGF10, MGME1, MGP, MUSK, MYH14, MYH3, MYOT, NDN, NIPBL, NLRP3, NOTCH2, NOTCH3, NSD1,
NSMF, OCRL, ORC4, PANK2, PAX8, PCNT, PLCB4, PMP22, POC1A, POLD1, POLG, POMGNT1, POMT1, POMT2, PQBP1, PREPL, PRKRA, PROK2, PROKR2, PTPN11, RAD21, RAF1, RAI1, RAPSN, RBBP8,
RFC2, RIN2, SATB2, SCN4A, SDHAF2, SDHC, SDHD, SELENON, SEMA3A, SEMA5A, SERPINH1, SH3BP2, SHOC2, SLC19A2, SLC26A2, SLC2A3, SLC3A1, SLC52A3, SMAD4, SMARCAL1, SMC1A, SMC3, SMS, SNRPN, SOD1,
SOX10, SPRY4, SRCAP, SRD5A2, TACR3, TBL2, TBX1, TFAP2A, THAP1, TOR1A, TP63, TPM3, TRH, TRIM37, TRPS1, TSHB, TSHR, TSPYL1, TTC19, TUBB4A, TWNK, UFD1, UPF3B, VPS13B, WDR11,
WRN, ZDHHC9, ZMPSTE24
